# vestibular disease

Organism: Homo sapiens
Source: Alliance of Genome Resources disease annotations
Evidence codes: IEA electronic annotation

An inner ear disease that is located in the vestibular system.

Associated genes (1):
- KCNA10 (potassium voltage-gated channel subfamily A member 10): implicated via orthology, IEA based on Kcna10 (Mmu)

Further genes annotated to more specific terms (13):
AQP4, ATP6V1B1, FOXI1, HLA-B, HLA-DRB1, HSPA1A, KCNJ10, KDM6A, KMT2D, MTHFR, PTPN22, RFC1, SLC26A4

Identifier: DOID:3426
Synonyms: vertigo, vestibular disorder; vestibular diseases
Parent terms: is a inner ear disease
Child terms with annotated genes: enlarged vestibular aqueduct (4); Kabuki syndrome (2); Bilateral Vestibulopathy (1); Vertigo (6)
